negative regulation of interleukin-17-mediated signaling pathway
Mus musculus, Gene Ontology annotations

Any process that stops, prevents or reduces the frequency, rate or extent of interleukin-17-mediated signaling pathway.

Identifier: GO:1903882
Synonyms: down regulation of IL-17-mediated signaling pathway; down regulation of IL-17-mediated signalling pathway; down regulation of interleukin-17-mediated signaling pathway; down regulation of interleukin-17-mediated signalling pathway; down-regulation of IL-17-mediated signaling pathway; down-regulation of IL-17-mediated signalling pathway
Parent terms: is a negative regulation of cytokine-mediated signaling pathway; is a regulation of interleukin-17-mediated signaling pathway
Regulates: negatively regulates interleukin-17-mediated signaling pathway
Aspect: biological process
Evidence codes: IEA electronic annotation; ISO sequence orthology

Genes annotated directly (3):
- Il17a (interleukin 17A): acts upstream of or within, ISO
- Traf3ip2 (TRAF3 interacting protein 2): acts upstream of or within, ISO
- Usp25 (ubiquitin specific peptidase 25): involved in, IEA; ISO
